Organism: Homo sapiens
Source: ChEA3, Enrichr query co-occurrence library
Content: the 300 genes that most often appear with the factor in gene lists submitted for enrichment analysis

Co-occurring genes (297):
NCOA3 EGR1 LCOR TXNIP CREB1 NFIB NFAT5 LPP TNRC6B CHD9 LRIG1 HNRNPU TP53INP1 ZBTB20 BHLHE40 CTDSP2 FOS SLC22A5 TRAF3 IGF1R DDIT4 GNPDA1 PIK3R1 HHAT ZMAT3
KLHL24 KLF6 SRCAP TOB1 HIPK2 AHNAK CDK6 MBNL1 ZFHX3 BBX ITM2C PDCD4 PDPK1 DDR2 ADD3 ZKSCAN1 CFLAR N4BP2 PRKCSH AURKB VEZF1 ZFP36L2 MAP3K1 PXDN ABHD2
FNDC3B LRRFIP1 NUFIP2 BPTF JUN TRPS1 PKN1 RHOBTB3 CREBRF ZNF148 KMT2A DDX17 WSB1 NUCKS1 ATXN1 SORL1 EPRS1 TGFBR3 HELZ KMT2C NRIP1 FKBP5 INSIG1 CUX1 SLC38A2
BMPR2 BTG1 TAOK1 AHR BRWD1 TCF7L2 SRRM2 NR3C1 RHOB PIGU ARID5B MAP1B SESN3 DPYSL2 DICER1 PCMTD1 HIPK3 RNF213 BTG2 CHD7 POLR1G LDLR BCL6 VCAN YWHAZ
TCAF1 CCND2 FOXP1 BAZ2B CBX5 HOOK3 EFNA2 NIPBL PTP4A2 CDKN1A AKAP13 NFIA LIFR FOXO3 THBS1 IQGAP1 CCND1 DUSP12 DST GATAD2B SLC38A1 IRS2 TET2 RORA PHIP
TNPO1 PHC3 WNK1 NFKBIA QKI AGO2 GJD3 ZNF217 BIRC3 ERBIN MTDH MCL1 ASPH HOOK1 AFF1 SGK1 MYCBP2 SLC7A11 PNISR ROCK2 ID2 HIF1A UBN2 HOOK2 VPS13C
FEM1C ARID1A IGF2R TGFBR1 PNPT1 RICTOR PRRC2C LPAR1 ZFP36L1 ANKRD12 PTEN ATP2B4 ETS1 JARID2 UTRN PPA2 CLIC4 CANX SP1 SH3PXD2A PLPPR3 STK4 ATM ATP1B1 FOSL2
MED13 WAC ERAP2 ZBTB44 TBL1XR1 SERPINB8 PRNP SORT1 ABCA1 ID3 FZD9 SPAG9 RAB11FIP1 IGFBP5 MED13L SMG1 SOX4 STAT3 TMEM106B MAGT1 MBTD1 IL17RD TTC3 PHACTR4 EZR
KLF9 MELTF MYC MIGA1 N4BP2L2 CCDC6 HMGCS1 MTUS1 LUC7L3 CHD6 VAV3 OGA BCL2L11 MKLN1 MXD1 ATRX MARCKS SOCS2 KAT6B TSC22D3 TACC1 AFF4 EP300 MATR3 SNTB2
BRIP1 GLUL FKBP14 RSF1 TGFBR2 MXI1 IL6ST TFRC VIM MRTFA ASH1L SLC7A5 CYBRD1 ETS2 ZNF430 RFX7 ESYT2 KLF10 ANXA1 CD44 SYNE2 JUND LAMC1 ENO1 DDX6
CELSR1 MBOAT2 SMAD4 EDEM3 RPRD2 GLG1 STAG2 OGT YPEL2 FOXN3 ITGB8 ALCAM MAPK1 NEDD4L TENT5A ANK3 DYNC1H1 IL6R ZNF704 TENT5C GNB1 NAMPT VEGFA COLEC11 BLZF1
MEIS2 FOXO1 SLC2A3 VMP1 NCOA1 MALAT1 POLR1B NLRP6 PSD3 TPM1 HOMER2 CYP1B1 NCOA2 PBX1 HSD17B7P2 HNRNPA3 PDLIM5 SCAMP1 KIF5B TMEM245 ZNF91 UGCG

Transcription factor: ZNF652 (zinc finger protein 652)
